# antigen receptor-mediated signaling pathway

Organism: Bos taurus
Source: Gene Ontology annotations
Aspect: biological process
Evidence codes: IBA biological aspect of ancestor; IEA electronic annotation

The series of molecular signals initiated by the cross-linking of an antigen receptor on a B or T cell.

Genes annotated directly (3):
- BCAR1 (BCAR1 scaffold protein, Cas family member): involved in, IEA
- CD19 (CD19 molecule): involved in, IEA
- LAX1 (lymphocyte transmembrane adaptor 1): involved in, IBA

Further genes annotated to more specific terms (66):
- A0A3Q1M4A5
- BLK (BLK proto-oncogene, Src family tyrosine kinase)
- BLNK (B cell linker)
- BMX (BMX non-receptor tyrosine kinase)
- BTN1A1 (butyrophilin subfamily 1 member A1)
- CD247 (CD247 molecule)
- CD276 (CD276 molecule)
- CD28 (CD28 molecule)
- CD3E (CD3 epsilon subunit of T-cell receptor complex)
- CD3G (CD3 gamma subunit of T-cell receptor complex)
- CD4 (CD4 molecule)
- CD79A (CD79a molecule)
- CD8A (CD8 subunit alpha)
- CTLA4 (cytotoxic T-lymphocyte associated protein 4)
- DENND1B (DENN domain containing 1B)
- E1BIH3
- EIF2B1 (eukaryotic translation initiation factor 2B subunit alpha)
- EIF2B2 (eukaryotic translation initiation factor 2B subunit beta)
- EIF2B3 (eukaryotic translation initiation factor 2B subunit gamma)
- EIF2B4 (eukaryotic translation initiation factor 2B subunit delta)
- EIF2B5 (eukaryotic translation initiation factor 2B subunit epsilon)
- FCHO1 (FCH and mu domain containing endocytic adaptor 1)
- FYB2 (FYN binding protein 2)
- FYN (FYN proto-oncogene, Src family tyrosine kinase)
- GATA3 (GATA binding protein 3)
- GRB2 (growth factor receptor bound protein 2)
- KLHL6 (kelch like family member 6)
- LAT (linker for activation of T cells)
- LAT2 (linker for activation of T cells family member 2)
- LCK (LCK proto-oncogene, Src family tyrosine kinase)
- LCP2 (lymphocyte cytosolic protein 2)
- LOC504295 (butyrophilin-like protein 1-like)
- LOC617565 (LINE-1 retrotransposable element ORF2 protein)
- MALT1 (MALT1 paracaspase)
- MEF2C (myocyte enhancer factor 2C)
- MOG (myelin oligodendrocyte glycoprotein)
- MS4A1 (membrane spanning 4-domains A1)
- NCKAP1L (NCK associated protein 1 like)
- NFAM1 (NFAT activating protein with ITAM motif 1)
- NFKBIZ (NFKB inhibitor zeta)
- PLCG2 (phospholipase C gamma 2)
- PLEKHA1 (pleckstrin homology domain containing A1)
- PRAM1 (PML-RARA regulated adaptor molecule 1)
- PRKCB (protein kinase C beta)
- PRKD2 (protein kinase D2)
- PTPN22 (protein tyrosine phosphatase non-receptor type 22)
- PTPRC (protein tyrosine phosphatase receptor type C)
- RBCK1 (RANBP2-type and C3HC4-type zinc finger containing 1)
- RC3H1 (ring finger and CCCH-type domains 1)
- RC3H2 (ring finger and CCCH-type domains 2)
- RIPK2 (receptor interacting serine/threonine kinase 2)
- RNF31 (ring finger protein 31)
- SH2B2 (SH2B adaptor protein 2)
- SKAP1 (src kinase associated phosphoprotein 1)
- STOML2 (stomatin like 2)
- SYK (spleen associated tyrosine kinase)
- TEC (tec protein tyrosine kinase)
- THEMIS (thymocyte selection associated)
- TMIGD2 (transmembrane and immunoglobulin domain containing 2)
- TNFRSF21 (TNF receptor superfamily member 21)
- TRAF6 (TNF receptor associated factor 6)
- TXK (TXK tyrosine kinase)
- VAV3 (vav guanine nucleotide exchange factor 3)
- WNK1 (WNK lysine deficient protein kinase 1)
- ZAP70 (zeta chain of T cell receptor associated protein kinase 70)
- ZC3H12A (zinc finger CCCH-type containing 12A)

Identifier: GO:0050851
Synonyms: antigen receptor-mediated signalling pathway
Parent terms: is a immune response-activating cell surface receptor signaling pathway
Child terms with annotated genes: T cell receptor signaling pathway (46); B cell receptor signaling pathway (25)
